Gene set: hsa-miR-142-3p
Species: Homo sapiens
Database: Enrichr library TargetScan microRNA 2017
Set type: predicted targets of a microRNA
Resource: http://www.targetscan.org/

Genes (1584):
A1CF AAGAB ABAT ABCA1 ABCD3 ABHD11 ABI2 ABL2 ACACA ACBD3 ACBD5 ACOX1 ACSF3 ACSL1 ACSL4 ACSS2 ACVR2A ADAM17 ADAM22 ADAM9 ADAMTS3 ADAMTS5 ADAMTS6 ADCY9 ADGRA2
ADGRE2 ADRA2C ADRB1 AEN AFF1 AFF2 AFF4 AFG2A AGFG1 AGMAT AGPAT5 AGPS AK2 AK5 AKAP11 AKAP5 AKIP1 AKIRIN2 AKT1S1 AKT3 ALDH1A2 ALDH1L2 ALG1 ALPK3 AMFR
AMMECR1 AMN1 AMOTL1 ANK2 ANK3 ANKFY1 ANKRD11 ANKRD20A3P ANKRD33B ANKRD40 ANKRD46 ANKRD50 ANKRD7 ANKS1A ANO2 ANO6 ANO7 AP1S3 AP3S2 APC APOA5 APOBEC4 APOL1 APRG1 ARC
ARF4 ARFIP1 ARHGAP12 ARHGAP26 ARHGEF12 ARHGEF2 ARHGEF26 ARID4A ARID5B ARK2N ARL1 ARL10 ARL15 ARL2 ARL3 ARL8B ARPIN-AP3S2 ARRDC3 ARTN ASAP1 ASAP2 ASB7 ASH1L ASPH ATAT1
ATF5 ATF7 ATF7IP ATG14 ATG16L1 ATG2B ATG5 ATL2 ATP11A ATP11AUN ATP1B1 ATP2A2 ATP6V0A1 ATP6V0D2 ATP6V1A ATP6V1E1 ATXN1L ATXN3 ATXN7 B3GNT5 B3GNT9 BACE2 BACH1 BACH2 BAGE2
BAGE3 BAGE4 BAGE5 BAK1 BAZ1A BCL2L1 BCLAF1 BCO2 BDH2 BEST1 BHLHE41 BICRAL BID BIRC3 BLOC1S3 BMAL1 BMP3 BMP4 BNC2 BOD1 BRCA2 BRWD1 BRWD3 BSN BTBD3
BTBD7 BTBD9 BTLA BTN2A1 BTN2A2 BTN3A2 BTNL9 C10orf90 C11orf52 C11orf91 C15orf62 C16orf54 C16orf78 C17orf75 C18orf54 C21orf91 C2CD2 C3orf52 C4BPB C5orf15 C5orf24 C5orf63 C6orf163 C6orf47 C6orf89
C9orf72 CA3 CA5B CA7 CABP7 CACFD1 CACNA1C CACNA1D CACNA2D2 CACNG8 CALCOCO2 CALM1 CALU CAPN6 CARD8 CASK CASP8 CASZ1 CBL CBLN1 CCDC141 CCDC186 CCDC3 CCDC32 CCDC6
CCDC88A CCDC88C CCL22 CCNJ CCNT2 CD180 CD1D CD2 CD24 CD27 CD274 CD302 CD3G CD58 CD59 CD84 CD8A CDADC1 CDC14A CDC25C CDC34 CDC50B CDC6 CDCA4 CDCP1
CDH6 CDK5R1 CDKL2 CELF2 CELF3 CENPN CENPO CEP126 CEP192 CEP85 CERS6 CFAP263 CFL2 CFLAR CHAC1 CHL1 CHM CHMP1B CHMP3 CHMP5 CHMP7 CHRNA3 CHRNA5 CHRNE CHTOP
CHURC1-FNTB CIITA CISD2 CKAP4 CLCC1 CLCN5 CLDN12 CLDN2 CLIC4 CLOCK CLSPN CLTA CLVS1 CNIH4 CNKSR3 CNNM1 CNTN2 CNTNAP3 CNTNAP3B COG4 COG6 COL24A1 COL4A4 COL9A1 COPG1
COPG2 COPS6 COPS7A COX15 COX20 COXFA4 CPE CPEB2 CPM CPNE8 CPPED1 CREB3L2 CREB5 CREBRF CRIPT CRK CROT CRTAM CRYGC CRYZL1 CSGALNACT2 CSMD2 CSRNP2 CSRNP3 CSTF3
CTDSPL CTNND1 CTPS2 CTTN CUBN CUL5 CUX1 CXADR CXCL9 CYB5R3 CYP1A2 CYP20A1 CYP3A4 CYP4F3 CYP8B1 CYTH4 DAG1 DAZAP2 DCANP1 DCC DCDC1 DCPH1 DCTN5 DCUN1D1 DCUN1D4
DCUN1D5 DDA1 DDHD1 DDIT3 DDN DDX17 DDX39B DDX3Y DENND10 DENND1B DENND6A DEPDC1 DERL2 DGKB DHRS1 DHX29 DHX33 DIDO1 DIP2A DKK2 DLGAP2 DLX4 DMRTB1 DMTF1 DMXL2
DNAAF9 DNAJB4 DNAJC18 DNMBP DOK6 DOP1A DPY19L4 DPYSL2 DRD1 DST DTD1 DTNA DTWD1 DUSP16 DUSP19 DUXA DVL3 DYNC1LI2 DZIP1 E2F5 E2F7 EARS2 EBF1 EBF3 ECHDC1
ECI2 ECM2 ECRG4 ECT2L EDA2R EDAR EDEM3 EEA1 EEF1A1 EEF2K EEIG2 EFS EGR2 EHBP1 EHF EI24 EID2 EIF2A EIF2S1 EIF5A EIF5AL1 EIF5B ELL2 ELOA ELOVL7
EMB EML4 ENAH ENTPD1 ENTPD7 EP400 EPHA1 EPM2AIP1 EPN1 ERAP1 ERBB4 ERC1 ERCC4 EREG ERG ERI2 ERMP1 ERVFRD-1 ESR1 ESYT3 ETFRF1 EVC EXOC2 F2R F9
FAM114A1 FAM13A FAM161B FAM169A FAM177A1 FAM218A FAM222B FAM241A FAT3 FAXC FBXL18 FBXO21 FBXO22 FBXO28 FBXO3 FBXO45 FCRL5 FGD2 FGF2 FGF23 FGF9 FHIP1A FIGNL1 FKBP1A FKBP5
FLNC FLT1 FLVCR1 FMN1 FMNL2 FN3KRP FNBP1 FNBP1L FNDC3A FNDC5 FNTB FOXD4 FOXD4L3 FOXD4L6 FOXF2 FOXO1 FOXO4 FOXR2 FREM2 FSTL4 FUCA2 FUT1 FUT4 FUT9 FXN
FYCO1 FYRD1 FZD3 FZD7 GAB1 GABRB2 GABRG2 GABRR1 GAS2 GASK1A GASK1B GBP1 GDE1 GFAP GFI1 GFPT1 GFRA1 GHR GJC1 GLE1 GM2A GNAQ GNAZ GNB1 GNB2
GOLGA1 GOLGA4 GOLGA5 GOLGA6L1 GOLGA6L6 GOSR1 GOSR2 GP5 GPCPD1 GPR137C GPR155 GPR82 GPR85 GPRASP3 GPRC5A GPRC5B GRHL1 GRIA2 GRM5 GRTP1 GSTCD GSTM4 GTF2A1 GTF2E1 GTF2H5
GXYLT1 GZF1 H2AZ2 H4C4 H6PD HAL HAPLN1 HAPSTR1 HAUS3 HBS1L HDAC2 HEATR5A HECTD1 HECW2 HEMK2 HGS HIP1 HIPK1 HLA-DOA HMG20A HMGA1 HMGA2 HMGB1 HMGXB4 HNF4G
HNRNPC HNRNPDL HRG HSD17B13 HSD17B4 HSPA12A HSPA1B HTATIP2 HTN1 HTN3 HTR2C HYPK IBA57 ICA1L IDH3A IER3 IFT20 IGDCC4 IGF2BP3 IGLON5 IKZF1 IL15 IL17C IL27RA IL6ST
IL7R ILDR2 IMPG1 INA INHBC INKA2 INPP4A INPP5A INPP5F INSL3 INSYN2B INTS7 IP6K1 IPMK IPO7 IPO9 IQCJ IRAK1 IRF1 IRX2 ITGA2 ITGAV ITGB8 ITPKB ITPR3
ITPRIPL2 ITSN1 IYD JHY JMJD1C KANK3 KAT2B KAT7 KATNBL1 KBTBD12 KCNA6 KCNH2 KCNH6 KCNJ10 KCNJ13 KCNK10 KCNK15 KCNK6 KCTD12 KCTD9 KDELR2 KDM4B KDM5C KDM6A KIAA0232
KIAA1191 KIAA1217 KIAA1755 KIF11 KIF16B KIF1B KIF1C KIF3B KIF5B KL KLF11 KLF13 KLF17 KLF4 KLF9 KLHDC1 KLHL15 KLHL20 KLHL3 KLHL42 KMT2A KMT5B KPNA1 KRAS KRT10
KRT3 KRT72 KSR2 KY LALBA LAMC3 LAMP3 LAMTOR3 LANCL3 LARGE1 LARP4B LCA5 LCLAT1 LCMT1 LCMT2 LCOR LEKR1 LEMD1 LEPR LGALS8 LGR4 LHCGR LIFR LIMD1 LIN28A
LIN7C LINC02915 LINC03042 LLGL2 LMAN1 LMF1 LMNA LMO3 LNPK LPP LRATD1 LRP1B LRP8 LRRC1 LRRC19 LRRC32 LRRC34 LRRC3B LRRC59 LRRC69 LRRC8B LRRTM3 LTBP2 LXN LY75-CD302
LYRM2 LYZ M1AP MAGEA8 MALT1 MAN1A1 MAN1A2 MANBAL MAP2 MAP2K6 MAP3K11 MAP4K3 MARCHF1 MARCHF5 MARCKS MARK3 MAVS MBD6 MBNL3 MCC MCFD2 MCM4 MCMBP MCOLN2 ME1
MEAF6 MED21 MEDAG MEF2C MEF2D METTL16 MGAT4A MGLL MID1 MIER1 MIP MIPOL1 MKLN1 MLF2 MLLT1 MLX MMAA MMAB MMACHC MMD MMGT1 MNS1 MOB1B MOB4 MOCS1
MON1B MON2 MORF4L1 MORF4L2 MORN2 MPRIP MPZL2 MRFAP1 MRFAP1L1 MROH6 MRPL18 MRPL30 MRPL42 MRPS16 MRS2 MRTFB MS4A7 MTAP MTCH1 MTCL1 MTHFR MTMR7 MTMR9 MTUS1 MTUS2
MTX3 MVB12A MXRA7 MYCL MYH10 MYH9 MYLK MYO19 MYO3B MYO5A MYOCD MYRIP MZT1 N4BP2L1 NAA11 NAA38 NAGA NAGS NANP NAP1L5 NAV1 NAV2 NAV3 NBPF11 NBPF3
NCAM2 NCAPH NCBP2 NEBL NETO2 NEXMIF NFAM1 NFATC2IP NFIB NFYC NHLRC1 NHLRC2 NHSL1 NIN NIPA2 NKX2-3 NMT2 NOL9 NPM1 NR1D2 NR2C1 NR2F6 NR3C1 NRL NSF
NSFL1C NSL1 NSRP1 NT5DC3 NTRK2 NUCKS1 NUDT11 NUDT16 NUDT17 NUDT19 NUDT8 NUMBL NUPR1 NXPE3 NXPH3 NYAP2 OAS2 OCLN OGFOD3 OGN ONECUT2 OPA3 OR51E2 ORAI2 OS9
OSBP OSBPL3 OSBPL6 OSBPL8 OSMR OSR2 OTULIN OTX1 OXNAD1 OXR1 P2RY13 P4HA1 PA2G4 PABIR3 PACRGL PAFAH1B2 PAG1 PAGR1 PALM2AKAP2 PALS1 PAN3 PANK3 PAQR5 PARD6B PARP8
PARPBP PATE1 PATL1 PATZ1 PAX6 PBDC1 PBRM1 PBX1 PCDH15 PCDH20 PCDH7 PCDHA9 PCDHB4 PCDHGA1 PCDHGA10 PCDHGA11 PCDHGA12 PCDHGA2 PCDHGA3 PCDHGA4 PCDHGA5 PCDHGA6 PCDHGA7 PCDHGA8 PCDHGA9
PCDHGB1 PCDHGB2 PCDHGB3 PCDHGB4 PCDHGB5 PCDHGB6 PCDHGB7 PCDHGC3 PCDHGC4 PCDHGC5 PCGF3 PCGF6 PCMTD2 PCSK1 PCTP PDCD1LG2 PDE4B PDE4DIP PDE6B PDE8A PDE8B PDSS2 PDZD2 PDZD9 PEA15
PEAK1 PELI1 PELO PEX7 PFAS PFKL PFKM PGM1 PGM2L1 PGM3 PGPEP1 PGRMC2 PHAF1 PHF12 PHF14 PHIP PI15 PI4KB PIANP PICALM PIGA PIGX PIK3CG PIK3R6 PIP4K2B
PIP4P1 PIP5K1B PITX2 PIWIL1 PKP1 PLA2G12A PLCB1 PLEKHA1 PLEKHA3 PLEKHG4B PLRG1 PLXDC1 PLXNA4 PLXNB1 PMAIP1 PMF1 PML PMM2 PNMA5 PNO1 POF1B POLI POLR3A POTEM POU6F1
PPARA PPARGC1A PPFIA1 PPIL2 PPP1R10 PPP1R14C PPP1R15B PPP1R2 PPP1R37 PPP1R3D PPP2CA PPP2R3A PPP3CA PPP3R1 PRELP PRKAA2 PRKAB2 PRKN PRLR PRMT3 PRND PROM1 PROSER2 PRR11 PRR23B
PRR27 PRR34 PRRG1 PRSS16 PRUNE2 PSAPL1 PSIP1 PSMB2 PSMB5 PSME4 PSRC1 PTAR1 PTBP3 PTCD2 PTER PTGER2 PTGER3 PTGIS PTPN21 PTPN23 PTPRB PTPRT PUM1 PURB PXMP4
PYGB QKI R3HDM2 RAB11A RAB11FIP2 RAB12 RAB13 RAB1A RAB2A RAB34 RAB35 RAB37 RAB3A RAB3B RAB3D RAB3IP RAB40B RAB40C RAC1 RANBP17 RAP1GAP2 RAP2B RAPH1 RARG RASGRF1
RASGRP1 RASGRP3 RASSF3 RASSF8 RBAK RBFOX2 RBM12 RBM27 RBM3 RBM4 RBM47 RBMS1 RBMX RBSN RCHY1 REEP1 REEP3 RELN REPS2 RERE REXO2 RFWD3 RGL2 RGS20 RGS6
RHBDL3 RHEB RHOBTB3 RICTOR RIMKLA RIMKLB RIMOC1 RIPPLY3 RMDN2 RMND5B RMP64 RNASE4 RND3 RNF103-CHMP3 RNF126 RNF141 RNF157 RNF168 RNF222 RNF24 RNF38 RNF7 RNF8 ROCK2 RPE
RPL28 RPRD1A RPRD2 RPS6KA3 RPUSD4 RREB1 RRM2B RRP7A RSF1 RSL24D1 RTL10 RTL3 RTL8A RTL9 RUFY3 RUNDC1 S1PR3 SACK1D SAMD12 SAMD4A SAMD8 SAMTOR SASH3 SASS6 SBF2
SC5D SCAF8 SCAMP1 SCARB2 SCD SCGB2B2 SCMH1 SCML4 SCN2A SCN2B SCN8A SCRG1 SCRN1 SCUBE3 SDC4 SEC24A SECISBP2 SELENOI SEMA3C SEMA3D SEMA4D SEMA5A SEMA6D SENP2 SEPSECS
SEPTIN3 SERF1A SERF1B SERP1 SERPINB9 SETBP1 SETD1B SF3B3 SFRP4 SGCD SGIP1 SGK1 SGMS1 SGTB SH2B1 SH2D4B SH3BGRL SH3GLB1 SH3PXD2A SH3RF1 SHC3 SHISA4 SHISA6 SHISA7 SHISA9
SHROOM3 SIDT1 SIK1 SIK2 SIKE1 SIRT3 SKP1 SLC11A2 SLC12A3 SLC12A9 SLC13A3 SLC16A6 SLC17A5 SLC1A3 SLC20A2 SLC22A23 SLC25A22 SLC25A44 SLC2A12 SLC2A13 SLC30A6 SLC30A7 SLC30A9 SLC33A1 SLC35E1
SLC35F5 SLC35F6 SLC36A1 SLC36A2 SLC37A3 SLC38A1 SLC38A11 SLC38A4 SLC39A10 SLC49A4 SLC52A3 SLC5A3 SLC6A14 SLC6A4 SLC6A6 SLC7A11 SLC7A14 SLC7A2 SLCO4C1 SLITRK6 SMARCA5 SMARCD1 SMC1A SMCHD1 SMG1
SMIM21 SMR3A SMUG1 SMYD4 SNRNP48 SNX16 SNX18 SNX24 SNX3 SOCS4 SOCS6 SOWAHB SOX10 SOX11 SOX5 SOX6 SP4 SP5 SP8 SPATA18 SPATA31D3 SPATA31D4 SPATA6 SPATA6L SPIN3
SPNS1 SPOCK3 SPON1 SPRED1 SPRY3 SRGAP1 SRP9 SRRM3 SRSF12 SS18 SSH3 SSPN SSX2IP SSX5 ST6GAL2 ST6GALNAC1 ST6GALNAC3 STAM STAM2 STARD13 STATH STAU1 STAU2 STIMATE STK4
STPG4 STRN STRN3 STS STUM STX12 STX2 STX7 STXBP4 SUB1 SUCLG2 SUCO SULT1A3 SULT1A4 SULT4A1 SUN1 SV2A SWSAP1 SYN2 SYNJ2BP SYNPO2 SYNRG SYPL1 SYT10 SYT15
SYT2 SYT4 SYT9 TAB2 TAB3 TACR1 TADA2B TAF11 TAFA2 TAGAP TANC2 TAOK1 TARDBP TASOR2 TBC1D13 TBC1D2B TBL1X TBL1XR1 TBX15 TCEANC TCF21 TCF7 TEAD1 TENM1 TENM2
TENT4A TENT4B TENT5A TENT5B TEP1 TEPSIN TESK2 TET2 TET3 TEX2 TEX22 TFG TGFA TGFB2 TGFB3 TGFBI TGFBR1 TGM1 THAP10 THAP3 THSD4 TIGD6 TIMP3 TIPARP TIRAP
TJP1 TKTL2 TLCD4 TLCD5 TLDC2 TLX1 TMED7 TMEM101 TMEM115 TMEM132E TMEM132E-DT TMEM140 TMEM167A TMEM170B TMEM181 TMEM185B TMEM200B TMEM209 TMEM212 TMEM229A TMEM229B TMEM245 TMEM59 TMEM63C TMEM70
TMPRSS11D TMPRSS13 TMPRSS4 TMTC1 TMTC3 TNFRSF13C TNFRSF1B TNFRSF9 TNFSF10 TNK1 TNKS TNRC18 TNRC6B TOM1L2 TP53INP2 TPD52 TPM4 TRAPPC12 TRAPPC6B TREM1 TRIM14 TRIM23 TRIM24 TRIM25 TRIM33
TRIM6 TRIM66 TRMT10A TRMT9B TRPC5 TRPS1 TSC1 TSEN34 TSHR TSHZ1 TSHZ2 TSLIG3A TSPAN11 TSPAN17 TSPAN6 TSPYL1 TTC22 TTC28 TTC33 TTLL2 TUBB1 TVP23A TWF1 TWSG1 TXLNA
TXNDC17 U2SURP UBE2H UBE2K UBE2W UBE2Z UBE3B UBN2 UGT2B7 UGT8 UNC13C UNC5C UNKL USF3 USH1C USP20 USP22 USP31 USP33 USP6NL USP9X USP9Y UTP25 UTRN UTY
VAMP3 VANGL1 VAPB VDR VEPH1 VHL VNN1 VPS13D VPS37C VPS45 VPS53 VSIR VSTM2A VWA5A WASL WDR20 WDR37 WDR5B WHAMM WIPF2 WIZ WNK3 WNT5A WWTR1 XIAP
XK XKR6 XKRY XKRYP7 XPC XPNPEP3 XPO1 YIPF6 YJU2 YOD1 ZBTB10 ZBTB20 ZBTB38 ZBTB41 ZBTB47 ZC3H12B ZC3H12D ZCCHC14 ZCCHC2 ZCCHC24 ZDHHC11 ZDHHC22 ZEB1 ZEB2 ZFHX3
ZFP36L2 ZFP90 ZFP91 ZFPM1 ZFR ZFYVE21 ZFYVE28 ZHX3 ZIC3 ZIC4 ZKSCAN2 ZKSCAN3 ZMYM2 ZMYND8 ZNF107 ZNF12 ZNF124 ZNF169 ZNF208 ZNF217 ZNF226 ZNF229 ZNF230 ZNF24 ZNF260
ZNF264 ZNF275 ZNF28 ZNF280C ZNF33B ZNF367 ZNF395 ZNF430 ZNF431 ZNF460 ZNF462 ZNF468 ZNF471 ZNF479 ZNF480 ZNF497 ZNF518A ZNF518B ZNF529 ZNF532 ZNF547 ZNF548 ZNF549 ZNF554 ZNF558
ZNF594 ZNF605 ZNF618 ZNF641 ZNF644 ZNF652 ZNF655 ZNF670 ZNF676 ZNF678 ZNF682 ZNF689 ZNF696 ZNF714 ZNF716 ZNF764 ZNF765 ZNF771 ZNF776 ZNF808 ZNF827 ZNF829 ZNF831 ZNF84 ZNF845
ZNF90 ZNF92 ZNF93 ZRANB1 ZSWIM2 ZSWIM6 ZXDC ZYG11B ZZZ3
